Organism: Homo sapiens
Source: Rat Genome Database disease ontology annotations
Evidence codes: ISO sequence orthology

Genes annotated directly (4):
- CMA1 (chymase 1): ISO PMID:15723097
- IL4 (interleukin 4): treatment, ISO PMID:24372369
- MIF (macrophage migration inhibitory factor): ISO PMID:11126199
- NOD2 (nucleotide binding oligomerization domain containing 2): ISO PMID:20679225

Further genes annotated to more specific terms (28):
STAT3, CCL4, ERF, CCL11, CCL1, SOS1, PTPN11, YWHAZ, NRAS, GDNF, CBL, CXCL9, CCL17, ALK, SHOC2, RANBP2, CCL2, VTN, IL13, PPP1CB, IL5, TLR9, TLR3, SOD2, CCL22,
GFRA1, CXCL10, CCL26

Disease: Granuloma
A relatively small nodular inflammatory lesion containing grouped mononuclear phagocytes, caused by infectious and noninfectious agents.
Identifier: DOID:9002019
Synonyms: Granulomas
Parent terms: is a lymphoproliferative syndrome; is a Pathologic Processes
Child terms with annotated genes: Churg-Strauss syndrome (6); Giant Cell Granuloma (7); Pyogenic Granuloma (2); Respiratory Tract Granuloma (12); Granuloma, Foreign-Body (1); Plasma Cell Granuloma (2)
